Organism: Danio rerio
Source: Alliance of Genome Resources disease annotations
Evidence codes: IEA electronic annotation

Associated genes (8):
- hephl1a (hephaestin like 1a): implicated via orthology, IEA based on HEPHL1 (Hsa)
- hephl1b (hephaestin like 1b): implicated via orthology, IEA based on HEPHL1 (Hsa)
- krt5 (keratin 5): implicated via orthology, IEA based on KRT75 (Hsa)
- krt8 (keratin 8): implicated via orthology, IEA based on KRT75 (Hsa)
- padi2 (peptidyl arginine deiminase, type II): implicated via orthology, IEA based on PADI3 (Hsa)
- ripk4 (receptor-interacting serine-threonine kinase 4): implicated via orthology, IEA based on RIPK4 (Hsa)
- zgc:136930 (zgc:136930): implicated via orthology, IEA based on KRT81 (Hsa), KRT86 (Hsa)
- zgc:158846 (zgc:158846): implicated via orthology, IEA based on KRT75 (Hsa)

Further genes annotated to more specific terms (171):
dnmt1, mhc2dgb, mbtps2, lpar6b, alx4a, mhc1uma, ercc2, edaradd, trps1, skic2, prss60.3, slc25a24, zgc:123107, prss60.2, skic3, kank2, smarcc2, kdm4ab, lss, hsd11b1la, smarce1, fbxw11b, kdf1b, dph1, mhc1zba,
sox4a, krt91, nfkbiaa, tpmt.2, bicra, ltv1, nfkbiab, cdh31, htra1b, loxa, smarcb1a, atp7a, sox11a, ar, atp7b, ppp1cb, rbm28, kcnj8, bcs1l, foxn1, fgf5, mhc1zda, antxr1b, bdnf, dph2,
krt92, kdm4c, nansb, pnpla7b, antxr1a, eps8l3a, si:ch73-182e20.4, kdm5a, jupa, phf10, ahsgb, edar, igf1, ikbkg, ptpn22, arid1b, gja1a, lipib, krt96, dlx3b, mhc2daa, sox4b, mhc1zca, dspb, dpf2l,
kdm4aa, hdac1, dpf2, cyt1, shoc2, foxe1, mhc1zea, dsg2l, rps23, vdrb, htra1a, lpar6a, gja1b, traf6, odc1, mxb, il4, snrpe, cd28, tpmt.1, cdh1, mhc2dcb, mhc1uba, poc1a, smarcd1,
dspa, cldn1, mhc2dab, eps8l3b, dph5, arid1ab, esr2a, ednraa, smarcd3a, esr2b, dsg2.1, abcc9, abca5, st14a, krt17, adam17b, ednrab, lipia, si:busm1-194e12.8, wnt10a, arid2, prss60.1, fbxw11a, hoxc13a, eda,
hdac7b, rpl21, smarcc1b, adam17a, mhc2d8.45b1, antxr1c, hoxc13b, kdm4b, cyt1l, mhc2dga, alx4b, lef1, smarca4a, cdh28, h6pd, smarca2, srebf1, twist2, mhc1zfa, zpr1, ppp1cbl, smarcd3b, vdra, si:ch211-168d23.3, st14b,
arid1aa, si:dkey-97m3.1, smarcb1b, mhc1zja, krt18a.2, jupb, mxa, dsc2l, antxr1d, sox18, pnpla6, kdf1a, krt97, nansa, mhc2dbb, ehmt2, dcaf17, sox11b, kdm1a, hdac7a, il1fma

Disease: hair disease
An integumentary system disease that is located in hair.
Identifier: DOID:421
Synonyms: hair diseases
Parent terms: is a integumentary system disease; is a skin disease
Child terms with annotated genes: monilethrix (1); Bamforth-Lazarus syndrome (1); Bjornstad syndrome (1); brachycephaly, trichomegaly, and developmental delay (1); inflammatory poikiloderma with hair abnormalities and acral keratoses (1); trichorhinophalangeal syndrome type III (1); Naxos disease (4); trichohepatoenteric syndrome (2); trichodontoosseous syndrome (1); familial isolated trichomegaly (1); familial woolly hair syndrome (7); pure hair and nail ectodermal dysplasia (5); photosensitive trichothiodystrophy 1 (1); trichorhinophalangeal syndrome type I (1); Menkes disease (5); hypertrichosis (29); hypotrichosis (120); Hirsutism (5)
